Organism: Canis lupus familiaris
Source: Gene Ontology annotations
Aspect: molecular function
Evidence codes: IEA electronic annotation

Genes annotated directly (1):
- MATCAP1: enables, IEA

GO term: tubulin-tyrosine carboxypeptidase activity
Catalysis of the reaction: C-terminal L-alpha-aminoacyl-L-glutamyl-L-glutamyl-L-tyrosyl-[tubulin] + H2O = C-terminal L-alpha-aminoacyl-L-glutamyl-L-glutamyl-[tubulin] + L-tyrosine.
Identifier: GO:0106423
Synonyms: tubulinyl-Tyr carboxypeptidase
Parent terms: is a metallocarboxypeptidase activity
